microRNA: mmu-miR-673-5p
Species: Mus musculus
Database: DIANA-TarBase v9

Targets supported by HITS-CLIP (1):
- Dgkd (diacylglycerol kinase, delta)

Targets supported by HITS-CLIP, sRNA-Seq (2):
Ndufa6, Tnpo3
